# mRNA cleavage involved in mRNA processing

Organism: Homo sapiens
Source: Harmonizome dataset GO Biological Process Annotations 2023
Set type: biological process
Association: gene-biological process associations from curated gene annotations
Measurement: association by literature curation

Genes (13):
NUDT21 ERN1 CSTF2 CSTF2T TUT1 CPSF6 CPSF4L NCBP2 CPSF4 CPSF1 CPSF7 CPSF2 NCBP1

Link: http://amigo.geneontology.org/amigo/term/GO_0098787
